hsa-miR-3194-5p
Homo sapiens, DIANA-TarBase v9

Targets supported by HITS-CLIP (7):
ENSG00000256349, BLTP2, BBS1, LONP1, PPFIA1, EPRS1, FAM76A

Targets supported by PAR-CLIP (39):
- RRAS2 (RAS related 2)
- ZFP36L1 (ZFP36 like 1 zinc finger CCCH-type)
- HMGCR (3-hydroxy-3-methylglutaryl-CoA reductase)
- NFYC (nuclear transcription factor Y subunit gamma)
- RBM26 (RNA binding motif protein 26)
- PDIA6 (protein disulfide isomerase family A member 6)
- ZFYVE26 (zinc finger FYVE-type containing 26)
- GATM (glycine amidinotransferase)
- POLD1 (DNA polymerase delta 1, catalytic subunit)
- SLC7A5 (solute carrier family 7 member 5)
- NFAT5 (nuclear factor of activated T cells 5)
- CDC27 (cell division cycle 27)
- ITCH (itchy E3 ubiquitin protein ligase)
- MLEC (malectin)
- PRR14L (proline rich 14 like)
- FRRS1L (ferric chelate reductase 1 like)
- KIF21A (kinesin family member 21A)
- SHOC2 (SHOC2 leucine rich repeat scaffold protein)
- EMP3 (epithelial membrane protein 3 (MAM blood group))
- SLC17A5 (solute carrier family 17 member 5)
- MED1 (mediator complex subunit 1)
- ARPC5 (actin related protein 2/3 complex subunit 5)
- MKNK2 (MAPK interacting serine/threonine kinase 2)
- MEF2C (myocyte enhancer factor 2C)
- GTSE1 (G2 and S-phase expressed 1)
- UBE2D3 (ubiquitin conjugating enzyme E2 D3)
- CAPRIN1 (cell cycle associated protein 1)
- BTG2 (BTG anti-proliferation factor 2)
- CD164 (CD164 molecule)
- CAPZA1 (capping actin protein of muscle Z-line subunit alpha 1)
- CACNA1I (calcium voltage-gated channel subunit alpha1 I)
- ZFP91 (ZFP91 zinc finger protein, atypical E3 ubiquitin ligase)
- FDPS (farnesyl diphosphate synthase)
- MSN (moesin)
- ZFAND5 (zinc finger AN1-type containing 5)
- CTNNB1 (catenin beta 1)
- CYB561 (cytochrome b561)
- IFFO2 (intermediate filament family orphan 2)
- IARS2 (isoleucyl-tRNA synthetase 2, mitochondrial)

Targets supported by qCLASH (2):
- CHD1 (chromodomain helicase DNA binding protein 1)
- MT-CO1 (mitochondrially encoded cytochrome c oxidase I)
